# PPARG

Organism: Homo sapiens
Source: miEAA, miRTarBase mature

microRNAs (11):
- hsa-miR-27b-3p
- hsa-miR-192-5p
- hsa-miR-20b-5p
- hsa-miR-27a-3p
- hsa-miR-1-3p
- hsa-miR-130b-3p
- hsa-miR-218-5p
- hsa-miR-130a-3p
- hsa-miR-20a-5p
- hsa-miR-138-5p
- hsa-miR-215-5p
